Organism: Rattus norvegicus
Source: Rat Genome Database disease ontology annotations
Evidence codes: ISO sequence orthology

Genes annotated directly (1):
- Apoe (apolipoprotein E): ISO from CTD; ISO from OMIM; ISO from ClinVar PMID:10213549

Disease: Alzheimer's disease 2
An Alzheimer's disease that is characterized by an association of the apolipoprotein E E4 allele.
Identifier: DOID:0110035
Synonyms: AD2; Alzheimer's Disease Type 2; Alzheimer Disease 2; Alzheimer Disease 2, Late-Onset; Alzheimer Disease Associated With Apoe4; Alzheimer disease associated with APOE E4
Parent terms: is a autosomal dominant disease; is a Alzheimer's disease
